# GOBP_REGULATION_OF_AMINE_METABOLIC_PROCESS

Organism: Mus musculus
Source: MSigDB 2026.2.Mm, GO biological process

regulation of amine metabolic process

Members (27):
Tacr3, Pebp1, Npy, Pnkd, Htr2c, Drd4, Epas1, Vhl, Abat, Snca, Vps35, Atp2b4, Nt5dc2, Hprt1, Fshr, Slc6a3, Nr4a2, Maob, Paox, Park7, Itgam, Comt, Htr1a, Prkn, Drd1,
Chrnb2, Gpr37

Exact source: GO:0033238
